hydroxypyruvate reductase [NAD(P)H] activity
Rattus norvegicus, Gene Ontology annotations

Catalysis of the reaction: (R)-glycerate + NAD(P)+ = 3-hydroxypyruvate + NAD(P)H + H+.

Identifier: GO:0016618
Parent terms: is a oxidoreductase activity, acting on the CH-OH group of donors, NAD or NADP as acceptor
Child terms with annotated genes: hydroxypyruvate reductase (NADH) activity (1); hydroxypyruvate reductase (NADPH) activity (1)
Aspect: molecular function
Evidence codes: IDA direct assay; IEA electronic annotation; ISO sequence orthology

Genes annotated directly (1):
- Grhpr (glyoxylate and hydroxypyruvate reductase): enables, IDA PMID:2689175; IEA; ISO
